# Spermidine

Organism: Homo sapiens
Source: Harmonizome dataset HMDB Metabolites of Enzymes
Set type: metabolite
Association: protein-metabolite associations by manual literature curation
Measurement: association by literature curation

A triamine that is the 1,5,10-triaza derivative of decane. (Chemical Entities of Biological Interest Ontology, CHEBI_16610)

Genes (28):
BHMT2 TMLHE PCCA PMF1 OAZ1 BHMT BBOX1 AMD1 SLC22A1 DHPS HDC ODC1 MTAP AGMAT SRM CHDH PAOX SMOX PDPR SARDH GATM TXNRD1 ACAA2 ALDH9A1 SMS
DMGDH SAT1 SLC22A4

Link: http://www.hmdb.ca/metabolites/HMDB01257
